Organism: Canis lupus familiaris
Source: Gene Ontology annotations
Aspect: cellular component
Evidence codes: IEA electronic annotation

Genes annotated directly (1):
- PRPF31 (pre-mRNA processing factor 31): part of, IEA

GO term: U4atac snRNP
A ribonucleoprotein complex that contains small nuclear RNA U4atac, a heptameric ring of Sm proteins, as well as several proteins that are unique to the U4atac snRNP, most of which remain associated with the U4atac snRNA both while the U4atac snRNP is free or assembled into the U4atac/U6atac complex or into a series of spliceosomal complexes.
Identifier: GO:0005690
Synonyms: snRNP U4atac
Parent terms: is a spliceosomal snRNP complex
